# RBM19

Organism: Homo sapiens
Source: Enrichr library huMAP
Set type: proteins that physically interact with the named protein or belong to its complex
Resource: http://proteincomplexes.org/

Genes (29):
BMS1, CCDC137, DDX18, DDX21, DDX24, DDX27, DDX56, DHX30, GTPBP4, GZF1, LARP7, LLPH, LTV1, MOV10, MYBBP1A, NOL10, NSA2, RPL17, RPL26, RPS13, RPS5, RRP8, SURF6, TSR1, UPF1,
ZC3H8, ZCCHC3, ZCCHC9, ZNF771
